resolution
Homo sapiens, Harmonizome dataset GeneRIF Biological Term Annotations

Set type: biological term
Association: gene-biological term associations from literature-supported statements describing functions of genes
Measurement: association by literature curation

Genes (598):
PECAM1, JAK2, KDM1A, TNFSF10, SKI, CST6, DBH, AQP4, UPF1, TNFSF13B, PUS10, FKBP14, PAX6, EME1, PAH, KCNJ6, SRP19, SSU72, PACSIN1, GCGR, GCK, MIR219A2, SSPN, C3, AGER,
COMT, BST1, ITGB1, MIR155, CD3E, IGF1R, CAPS, CASP3, KCNK4, RAB1B, RPS6KA1, TNNT2, YARS2, POT1, NGFR, TOP1, GSTO1, SLC2A1, MIR20A, SENP1, CHAT, BRIP1, LDLR, TP53, DHX8,
LGALS7, PDIA2, BRI3, RAN, ACAT2, BMP6, PACRG, HLA-A, TBC1D20, AQP1, KLK7, GP1BA, SNUPN, ADAMTS5, PARD6A, SPTBN2, MECP2, CEP55, ERI1, PIK3R1, OGG1, CSF2RB, PDE2A, DENND5A, S1PR1,
ENO2, RAD23A, CRAT, INHBA, NMNAT1, FAIM, ORM1, RPL10, CCL20, FOLR1, TET2, ANP32E, HPGDS, AKR1B1, PNMT, GSTK1, ADRB2, GARS1, VDR, CFH, S100A9, DNM1, CARD11, PLP1, SOS1,
MUS81, TNKS, IFNL3, SF3B3, GCNT1, USP15, GBA1, CTSL, CSF2RA, RAD51B, MYCN, NTNG2, COL6A3, DAAM1, TERF1, HEXA, MYC, P2RY12, CUBN, IGF2, BCL2L1, GJB2, CD3D, NECTIN4, GABPB1,
THRB, PARK7, SNCA, CRP, CRYGD, FARS2, CXCR4, APEX1, PTPN6, CDK7, IKBKE, DNM1L, ANTXR1, GABARAP, PVR, PRKDC, AXIN1, LDLRAP1, PRDX5, BCL6, RN7SL1, SPON2, NKX2-5, RACGAP1, C1QB,
TNNI3, CD38, KIR2DL3, HLA-C, DDX5, RGS10, ASF1A, CD1D, RIPK2, COL10A1, FN3KRP, RBBP9, HBB, TMPRSS2, PRL, AIF1, SET, DHFR, F10, CTNNB1, PRCP, ERCC6L, PDCD1, SUZ12, RACK1,
LTC4S, XRN2, FTH1, FPR2, UBA5, ZC3H12A, RAB2A, PMP2, RAB6C, CSNK2A1, NTF3, DEFB103B, DUSP11, RASSF5, CTLA4, TAGLN, SLX1A, FCRL1, TCEA1, HBE1, PAK1, FFAR1, GLTP, SULT1A1, SLC5A1,
PNP, SULT1A2, TRIO, GFER, NONO, ALOX5, TXNRD1, BMP2, SETX, VCP, CALCA, MGAM, KRIT1, HLA-DQB1, ITGA5, HLA-DRB1, PIK3R2, PADI3, RAD51C, CD163, NR3C1, VKORC1, NEK6, RPL7A, PYDC1,
MVB12B, SOD1, PSMD6, FASN, GRM1, OPRK1, DEFA5, TGFB3, SF3B4, IL17A, SEC14L2, DMD, GRB7, TAPBP, SLC23A1, CCR2, PAX3, PTPN11, BPGM, RAE1, PGLYRP1, PSPC1, CSF3, RB1, MAP2K2,
DUSP14, MIF, DNAJB1, CPSF3, BACH2, AKR1C3, SMAD4, IGF2R, CDK2, INS, GAS6, SERPINA1, GEN1, CRYBB1, PPID, SHBG, CDK6, SIGLEC7, WAPL, HTT, ETFDH, TDG, RPL30, HGF, CTSE,
CCNE1, FLT3, RNASE2, RPA2, MBL2, OTUB2, CYP3A4, EMX2, SNAP25, RBP2, SALL1, OSTF1, UMOD, TXNL4B, NLRP3, DPP4, ACE, STYXL2, NOD1, CD55, IL6R, PRTFDC1, APOBEC3G, TXNIP, DARS1,
VDAC1, TXNDC17, CENPE, PAIP1, FGF1, CASP2, APCS, KPNB1, CA2, ACP5, APP, ADAMTS13, C5AR1, SERPINA6, IL2RG, PCBP1, S100A3, FEN1, ENPP2, HOGA1, CXCL8, MMP9, RAMP1, PRKN, ST14,
ABCC1, RARG, LMNA, GLP1R, IL2RB, UBD, PCCB, CNP, CXADR, UPF2, PLAU, DUSP18, RRAD, SLC4A1, ESPL1, SUMO2, THRSP, ENO1, IL33, ADAM17, IGKV2-26, MEF2B, CR2, CISD1, BUB1B,
HIF1A, GSTO2, TERF2, GTF2A1, ASB9, PC, EIF4G2, XRCC3, NUP98, C4A, PILRA, PTTG1, VEGFA, OGT, NME1, NR4A2, ADIPOQ, SF3B6, RAB3B, TOPBP1, TP53BP1, NCBP1, ERP44, NFRKB, HLA-B,
CLIC1, BBOX1, GPM6B, PALS1, LCN1, ARSA, YAP1, IL1RAPL1, SOD3, PDCD10, SERPINE1, PDIA3, P4HB, SELE, DUSP9, NUDT21, NDEL1, MECR, ADORA2A, SYMPK, SMO, NEU2, SLC9A1, TNFRSF1A, IL6ST,
TNNC1, U2AF2, PLEC, HCRTR2, MAGEA12, XRCC5, DUSP13B, TARBP1, FBXO7, ALOX5AP, FMR1, ERG, IL6, AGXT, GOPC, PRKCI, SF3B1, FAHD2A, CENPB, GDF5, ESYT2, BACE2, ANXA1, UCHL3, CBLIF,
PRSS3, MAOB, THBS1, ITGA2B, RAB28, FAF1, GIMAP2, ERAP2, TNFRSF10B, IL31, KCNK1, NR5A2, AOC3, TSG101, CEP43, DICER1, FN3K, PAPSS1, C8A, DCLRE1B, SIRT1, SARS1, DCLK1, IL2, TXNDC5,
GLA, CSH1, TTR, APOA1, ARHGAP21, TARBP2, CCL2, C8G, TLR6, APOB, PLEKHB2, IGFBP1, POLRMT, CCND1, SMURF2, SLX4, ACVR2A, BRCA1, SEC31A, CDK4, KCNA3, IL22, ERBB2, POLR2E, KRAS,
AOC1, TGFB1, LEP, XRCC6, IL33R, NGB, F2, MAP2K1, CFTR, FYN, AXL, EMSY, PSMD4, CFB, TRAF4, KIF11, KLHDC1, C1QTNF5, CYP11B2, CALB1, ECE1, TBP, F2R, ACE2, UBE2A,
ACOT2, PDCD6IP, C1QA, GSK3B, KIF1A, SLC31A1, KNL1, CKM, MLH1, UGDH, RAB6A, BLM, LEPR, PCMT1, SLC26A4, ATG4B, CNNM2, TYROBP, YARS1, TNFAIP3, GNAI3, EIF4G1, UPF3B, SERPINA5, DBI,
GNLY, GRPEL1, UCHL1, UBE2N, RGS5, PIK3CA, MMP1, RAD51, RPA1, CSF3R, MST1R, TREM1, CPA2, PRNP, CD69, ABCC8, RHCG, CYP2C9, CXCL1, UPF3A, USH1G, ERCC6, SEC13, SFN, CRADD,
CX3CL1, LMO2, APIP, BTK, C11orf68, CDK1, BOD1, CABIN1, DUSP19, APLP1, RALA, FOXP3, ACLY, SENP6, PDE12, ERCC8, AMY1A, LCMT1, BMPR1A, GLIPR1, PPARG, C1QC, COL1A2, PIM1, RGS2,
MET, KCNMA1, DDB1, NMRAL1, TPST2, MMP10, CD4, IL2RA, PCCA, NCBP2, MAP2K6, GMEB1, MIR16-1, ANAPC7, HINT1, GSN, AGO2, SCNN1B, FLNA, TSN, MYBPC3, NR1I2, CSF1R
